Compound: PD229868
Species: Homo sapiens
Database: Probes & Drugs

Targets (11):
- ALDH1A1 (aldehyde dehydrogenase 1 family member A1): biochemical pActivity 4.4
- FBXO3 (F-box protein 3): biochemical pActivity 4.75
- FFP: biochemical pActivity 4.25
- KMT2A (lysine methyltransferase 2A): biochemical pActivity 4.53
- L3MBTL1 (L3MBTL histone methyl-lysine binding protein 1): biochemical pActivity 5.45
- MAPT (microtubule associated protein tau): biochemical pActivity 4.53
- MEN1 (menin 1): biochemical pActivity 4.53
- POLB (DNA polymerase beta): biochemical pActivity 5.2
- RECQL (RecQ like helicase): biochemical pActivity 4.9
- TGR: biochemical pActivity 5.05
- TPT1 (tumor protein, translationally-controlled 1): biochemical pActivity 5.26
